Organism: Rattus norvegicus
Source: Rat Genome Database disease ontology annotations
Further genes annotated only to more specific terms: 511
Evidence codes: ISO sequence orthology

Genes annotated directly (46):
- Abcb11 (ATP binding cassette subfamily B member 11): ISO from ClinVar PMID:12717091
- Actn1 (actinin, alpha 1): ISO from ClinVar PMID:23434115
- Ankrd26 (ankyrin repeat domain 26): ISO from ClinVar PMID:25741868
- Ca8 (carbonic anhydrase 8): ISO from ClinVar PMID:25741868
- Cdan1 (codanin 1): ISO from ClinVar PMID:25741868
- Cftr (CF transmembrane conductance regulator): ISO from ClinVar PMID:12007216
- Chit1 (chitinase 1): ISO from ClinVar PMID:25741868
- F10 (coagulation factor X): ISO from CTD PMID:62897
- F2 (coagulation factor II, thrombin): ISO from CTD PMID:17721328; ISO from ClinVar PMID:25741868
- F5 (coagulation factor V): ISO from CTD PMID:17721328
- F7 (coagulation factor VII): ISO from ClinVar PMID:25741868
- F8 (coagulation factor VIII): ISO from ClinVar PMID:15921397
- F9 (coagulation factor IX): ISO from ClinVar PMID:10094553
- Fgb (fibrinogen beta chain): ISO from ClinVar PMID:12161363
- Fli1 (Fli-1 proto-oncogene, ETS transcription factor): ISO from ClinVar PMID:28492532
- Gaa (alpha glucosidase): ISO from ClinVar PMID:11071489
- Gfi1b (growth factor independent 1B transcriptional repressor): ISO from ClinVar PMID:23927492
- Ggcx (gamma-glutamyl carboxylase): ISO from CTD PMID:19141161
- Gnaq (G protein subunit alpha q): ISO from CTD PMID:9296496
- Gp9 (glycoprotein IX (platelet)): ISO from ClinVar PMID:11167791
- Gtpbp3 (GTP binding protein 3): ISO from ClinVar PMID:25741868
- Hexa (hexosaminidase subunit alpha): ISO from ClinVar PMID:12108829
- Hmox1 (heme oxygenase 1): ISO from CTD PMID:9884342
- Itga2b (integrin subunit alpha 2b): ISO from ClinVar PMID:25741868
- Lama2 (laminin subunit alpha 2): ISO from ClinVar PMID:25741868
- Mpl (MPL proto-oncogene, thrombopoietin receptor): ISO from ClinVar PMID:10971406
- mt-Atp6 (ATP synthase 6, mitochondrial): ISO from ClinVar PMID:25741868
- Ndufaf5 (NADH:ubiquinone oxidoreductase complex assembly factor 5): ISO from ClinVar PMID:25741868
- Notch1 (notch receptor 1): ISO from ClinVar PMID:25741868
- Ntrk1 (neurotrophic receptor tyrosine kinase 1): ISO from ClinVar PMID:28492532
- Plat (plasminogen activator, tissue type): ISO PMID:1420814
- Polg (DNA polymerase gamma, catalytic subunit): ISO from ClinVar PMID:12565911
- Proc (protein C, inactivator of coagulation factors Va and VIIIa): ISO PMID:19333141
- Pros1 (protein S): ISO PMID:19729839
- Proz (protein Z, vitamin K-dependent plasma glycoprotein): ISO from ClinVar | severity, ISO PMID:10829076
- Ptpn11 (protein tyrosine phosphatase, non-receptor type 11): ISO from ClinVar PMID:11704759
- Scn4a (sodium voltage-gated channel alpha subunit 4): ISO from ClinVar PMID:1310898
- Serpinc1 (serpin family C member 1): ISO from ClinVar PMID:17849067; ISO from CTD PMID:62897
- Slfn14 (schlafen family member 14): ISO from ClinVar PMID:32581362
- Sptb (spectrin, beta, erythrocytic): ISO from ClinVar PMID:25741868
- Sptlc2 (serine palmitoyltransferase, long chain base subunit 2): ISO from ClinVar PMID:28492532
- Tgfbr2 (transforming growth factor, beta receptor 2): ISO from ClinVar PMID:21270064
- Vkorc1 (vitamin K epoxide reductase complex, subunit 1): ISO from CTD PMID:19141161
- Vwf (von Willebrand factor): ISO from ClinVar PMID:25741868
- Was (WASP actin nucleation promoting factor): ISO from ClinVar PMID:11793485
- Zfp469 (zinc finger protein 469): ISO from ClinVar PMID:28492532

Genes annotated directly: ISO from ClinVar (5):
- Prkg1 (protein kinase cGMP-dependent 1)
- Col5a1 (collagen type V alpha 1 chain)
- Oxa1l (OXA1L mitochondrial inner membrane insertase)
- Ddx3x (DEAD-box helicase 3, X-linked)
- Hnrnpu (heterogeneous nuclear ribonucleoprotein U)

Disease: blood coagulation disease
A hematopoietic system disease that is characterized by abnormal blood clotting or bleeding.
Identifier: DOID:1247
Synonyms: abnormality of coagulation; blood coagulation disorder; blood coagulation disorders; postpartum coagulation defect; postpartum coagulation defect with delivery
Parent terms: is a hematopoietic system disease
Child terms with annotated genes: hemophilia (35); vascular-type bleeding disorder (1); disseminated intravascular coagulation (18); hemorrhagic disease (523); thrombophilia (51); purpura (76); Inherited Blood Coagulation Disease (101); Prekallikrein Deficiency (1); Coagulation Protein Disorders (51); Ecchymosis (5)
